Relations of Homo sapiens FAM90A17 in curated interaction databases, through Pathway Commons

FAM90A17 interacts with SNCG (IntAct) [PMID 17353931].